microRNA set: DNA (cytosine-5-)-methyltransferase activity, acting on CpN substrates (GO:0051719)
Species: Mus musculus
Database: miEAA, GO Annotations indirect mature

microRNAs (15):
mmu-miR-124-3p mmu-miR-143-3p mmu-miR-143-5p mmu-miR-17-5p mmu-miR-29a-3p mmu-miR-29b-3p mmu-miR-3074-1-3p mmu-miR-361-5p mmu-miR-370-3p mmu-miR-495-3p mmu-miR-511-5p mmu-miR-532-5p mmu-miR-541-5p mmu-miR-759 mmu-miR-7b-5p
